Gene list: CD28 dependent PI3K/Akt signaling
Species: Homo sapiens
Database: Harmonizome dataset Reactome Pathways 2014
Link: http://www.reactome.org/PathwayBrowser/#/R-HSA-389357
Set type: pathway

Genes (21):
TRIB3 THEM4 AKT3 MAP3K8 MAPKAP1 PIK3CA AKT2 FYN RICTOR AKT1 PIK3R3 PIK3R2 MAP3K14 MTOR CD86 CD80 PIK3R1 CD28 MLST8 LCK PDPK1
